PRMT2 (Homo sapiens): relations recorded in curated interaction databases

PRMT2 interacts with AKR1B1 (IntAct) [PMID 22093364]; ANTXR1 (IntAct/BioGRID) [PMID 26186194, 28514442, 33961781]; BAG6 (IntAct/BioGRID) [PMID 23455924]; C15orf39 (IntAct/BioGRID) [PMID 26186194, 28514442, 33961781]; CBLB (IntAct/BioGRID) [PMID 26871637]; CCPG1 (BIND) [PMID 12039952]; CFDP1 (HPRD) [PMID 11513728]; CHCHD2P9 (IntAct) [PMID 24981860]; CHEK2 (IntAct/BioGRID) [PMID 25640309]; CPSF7 (IntAct/BioGRID/HPRD) [PMID 16189514]; CXXC1 (IntAct/BioGRID) [PMID 26186194, 28514442, 33961781]; DAZAP1 (IntAct) [PMID 35914814]; DMRTB1 (BioGRID/HPRD) [PMID 16189514]; E2F1 (IntAct/BioGRID/HPRD) [PMID 16616919]; ERCC3 (BioGRID) [PMID 24981860]; ERF (IntAct/BioGRID) [PMID 26186194, 28514442, 33961781]; ESPN (BioGRID) [PMID 33961781]; ESR1 (BIND/IntAct/BioGRID/HPRD) [PMID 12039952, 22093364]; ESR2 (BIND/IntAct/HPRD) [PMID 12039952]; FASLG (IntAct/BioGRID) [PMID 26186194, 28514442, 33961781]; FHOD1 (IntAct/BioGRID) [PMID 26186194, 28514442, 33961781]; FIP1L1 (IntAct/BioGRID) [PMID 23455924, 35914814]; GET4 (BioGRID) [PMID 26186194]; GJA3 (BioGRID) [PMID 33961781]; GTF2F1 (BioGRID) [PMID 24981860].
PRMT2 interacts with GTF2H1 (BioGRID) [PMID 24981860]; GTF2H2 (BioGRID) [PMID 24981860]; GTF2H2C (BioGRID) [PMID 24981860]; GTF2H2C_2 (BioGRID) [PMID 24981860]; GTF2H3 (BioGRID) [PMID 24981860]; GTF2H4 (BioGRID) [PMID 24981860]; HNRNPA1 (BioGRID) [PMID 19101556]; HNRNPK (IntAct) [PMID 19101556]; HNRNPUL1 (IntAct/BioGRID) [PMID 11513728, 35914814]; HTT (IntAct/BioGRID) [PMID 17500595, 26186194, 28514442, 33961781]; IQSEC2 (IntAct) [PMID 35914814]; KANK2 (BioGRID) [PMID 26186194, 33961781]; KDM6B (IntAct/BioGRID) [PMID 30224337, 35914814]; KRBA1 (IntAct/BioGRID) [PMID 26186194, 28514442, 33961781]; KSR1 (IntAct/BioGRID) [PMID 26186194, 28514442, 33961781]; L3MBTL3 (IntAct/BioGRID) [PMID 26186194, 28514442, 33961781]; LRFN1 (IntAct/BioGRID) [PMID 26186194, 28514442, 33961781]; MAP3K7 (BioGRID) [PMID 26186194]; MYO6 (IntAct) [PMID 35914814]; NCOA1 (BIND/HPRD) [PMID 12039952]; NCOA6 (BIND/IntAct/HPRD) [PMID 12039952]; NPM1 (IntAct) [PMID 12039952]; PFDN2 (IntAct/BioGRID) [PMID 24981860]; PGR (BIND/IntAct/HPRD) [PMID 12039952]; PIK3R1 (BioGRID) [PMID 26186194].
PRMT2 interacts with PIK3R2 (IntAct/BioGRID) [PMID 28514442]; PLEKHH3 (BioGRID) [PMID 26186194]; POM121 (IntAct/BioGRID) [PMID 26186194, 28514442, 33961781]; POM121C (BioGRID) [PMID 26186194, 28514442, 33961781]; PPARA (IntAct) [PMID 12039952]; PPARG (BIND) [PMID 12039952]; PPM1E (IntAct/BioGRID) [PMID 26186194, 28514442, 33961781]; PRDM11 (IntAct/BioGRID) [PMID 24981860]; PRKN (BioGRID) [PMID 35256949]; PRMT8 (BioGRID) [PMID 17925405]; PRRC2A (BIND/IntAct/BioGRID/HPRD) [PMID 14667819]; PSMB3 (IntAct/BioGRID) [PMID 21988832]; PSRC1 (IntAct/BioGRID) [PMID 26186194, 28514442, 33961781]; R3HDM1 (IntAct) [PMID 35914814]; RARA (BIND) [PMID 12039952]; RB1 (IntAct/BioGRID/HPRD) [PMID 16616919]; RBM12 (IntAct/BioGRID) [PMID 26871637]; RBM22 (IntAct) [PMID 35914814]; RBPMS (BioGRID) [PMID 26186194]; RIPK2 (IntAct/BioGRID) [PMID 23455924]; RXRA (BIND/IntAct/HPRD) [PMID 12039952]; SALL2 (IntAct/BioGRID) [PMID 26186194, 28514442]; SAMD1 (IntAct/BioGRID) [PMID 26186194, 28514442, 33961781]; SCARB1 (IntAct) [PMID 12039952]; SETD1A (IntAct/BioGRID) [PMID 26186194, 28514442, 33961781].
PRMT2 interacts with SETD1B (IntAct/BioGRID) [PMID 26186194, 28514442, 33961781]; SETD5 (IntAct/BioGRID) [PMID 26186194, 28514442, 33961781]; SF1 (IntAct/BioGRID) [PMID 26186194, 26420826]; SHANK1 (IntAct) [PMID 35914814]; SHANK3 (IntAct/BioGRID) [PMID 21653829, 26186194, 28514442, 33961781]; SHTN1 (IntAct) [PMID 35914814]; SMPX (BioGRID) [PMID 24981860]; SPAG8 (IntAct/BioGRID) [PMID 23455924]; TAB1 (BioGRID) [PMID 26186194]; TAF1 (BIND) [PMID 12808131]; THRB (BIND/IntAct/HPRD) [PMID 12039952]; TIGD5 (IntAct/BioGRID) [PMID 26186194, 28514442, 33961781]; TRAPPC2 (IntAct/BioGRID) [PMID 26186194, 28514442, 33961781]; TRAPPC2B (IntAct/BioGRID) [PMID 26186194, 28514442, 33961781]; TTC28 (IntAct/BioGRID) [PMID 26186194, 28514442, 33961781]; UBB (IntAct/BioGRID) [PMID 26186194, 28514442, 33961781]; UBR5 (IntAct/BioGRID) [PMID 28514442]; USP51 (BioGRID) [PMID 33961781]; VCPIP1 (IntAct/BioGRID) [PMID 26186194, 28514442, 33961781]; WASL (BioGRID) [PMID 26871637]; WBP11 (IntAct) [PMID 35914814]; YLPM1 (IntAct) [PMID 35914814]; ZFP36 (IntAct) [PMID 35914814]; ZNF341 (BioGRID) [PMID 26871637]; ZSWIM8 (IntAct) [PMID 35914814].